TG(18:3(6Z,9Z,12Z)/18:4(6Z,9Z,12Z,15Z)/20:5(5Z,8Z,11Z,14Z,17Z))
Homo sapiens, Harmonizome dataset HMDB Metabolites of Enzymes

Link: http://www.hmdb.ca/metabolites/HMDB53191
Set type: metabolite
Association: protein-metabolite associations by manual literature curation
Measurement: association by literature curation

Genes (34):
- APOA1 (apolipoprotein A1)
- APOA4 (apolipoprotein A4)
- APOA5 (apolipoprotein A5)
- APOB (apolipoprotein B)
- APOC3 (apolipoprotein C3)
- APOE (apolipoprotein E)
- CD36 (CD36 molecule (CD36 blood group))
- CEL (carboxyl ester lipase)
- CES1 (carboxylesterase 1)
- CETP (cholesteryl ester transfer protein)
- CPT1A (carnitine palmitoyltransferase 1A)
- CPT1B (carnitine palmitoyltransferase 1B)
- CPT2 (carnitine palmitoyltransferase 2)
- DGAT1 (diacylglycerol O-acyltransferase 1)
- DGAT2 (diacylglycerol O-acyltransferase 2)
- LIPA (lipase A, lysosomal acid type)
- LIPC (lipase C, hepatic type)
- LIPE (lipase E, hormone sensitive type)
- LIPF (lipase F, gastric type)
- LIPG (lipase G, endothelial type)
- LPL (lipoprotein lipase)
- MGLL (monoglyceride lipase)
- MOGAT1 (monoacylglycerol O-acyltransferase 1)
- MOGAT2 (monoacylglycerol O-acyltransferase 2)
- MOGAT3 (monoacylglycerol O-acyltransferase 3)
- MTTP (microsomal triglyceride transfer protein)
- P4HB (prolyl 4-hydroxylase subunit beta)
- PLB1 (phospholipase B1)
- PNLIP (pancreatic lipase)
- PNLIPRP1 (pancreatic lipase related protein 1)
- PNLIPRP2 (pancreatic lipase related protein 2 (gene/pseudogene))
- PNPLA3 (patatin like domain 3, 1-acylglycerol-3-phosphate O-acyltransferase)
- PNPLA4 (patatin like domain 4, phospholipase and triacylglycerol lipase)
- SLC27A1 (solute carrier family 27 member 1)
